abnormal renal water homeostasis
Mus musculus, Mouse Genome Informatics, Mammalian Phenotype annotations of single-gene genotypes

any anomaly in the kidney processes involved in the maintenance of an internal steady state of water in the body

Identifier: MP:0011444
Parent terms: is a abnormal kidney physiology
Child terms with annotated genes: abnormal renal water transport (9)

Genes whose perturbation gives this phenotype (1):
- Grn (granulin): Grn<tm1.1Aidi>/Grn<tm1.1Aidi> PMID:30271659

Further genes annotated to more specific terms (9):
Nos1, Aqp4, Aqp3, Slc12a1, Aqp1, Adcy6, Akr1b1, Cldn2, Slc9a3
